microRNA set: cyclin B1-CDK1 complex
Species: Homo sapiens
Database: miEAA, miRPathDB GO Cellular component mature

microRNAs (2):
hsa-miR-590-3p, hsa-miR-410-3p
